Tubulin n-acetyltransferases (TN-ACT)
Drosophila melanogaster, FlyBase gene groups

Identifier: FBgg0001238
Parent terms: subgroup of Protein-lysine acetyltransferases (KAT)

Members (2):
- Atat (alpha-tubulin acetylase)
- lky (leaky)
